# newborn respiratory distress syndrome

Organism: Homo sapiens
Source: Rat Genome Database disease ontology annotations
Evidence codes: EXP inferred from experiment; IAGP association of genotype and phenotype; IDA direct assay; IEP expression pattern; ISO sequence orthology; ISS sequence or structural similarity

A respiratory failure that is characterized by deficiency of the surfactant coating the inner surface of the lungs, by failure of the lungs to expand and contract properly during breathing with resulting collapse, and by the accumulation of a protein-containing film lining the alveoli and their ducts.

Genes annotated directly (89):
- ABCA3 (ATP binding cassette subfamily A member 3): IAGP PMID:22068586 | susceptibility, IAGP PMID:26522252
- ADCY9 (adenylate cyclase 9): treatment, IAGP PMID:22445700
- AFG3L2 (AFG3 like matrix AAA peptidase subunit 2): IAGP from ClinVar PMID:20725928
- ALG1 (ALG1 chitobiosyldiphosphodolichol beta-mannosyltransferase): IAGP from ClinVar PMID:17576681; IAGP from ClinVar PMID:25741868
- AMER1 (APC membrane recruitment protein 1): IAGP from ClinVar PMID:25741868
- ARMC9 (armadillo repeat containing 9): IAGP from ClinVar PMID:25741868
- ATP7A (ATPase copper transporting alpha): IAGP from ClinVar PMID:18414213
- AUTS2 (activator of transcription and developmental regulator AUTS2): IAGP from ClinVar PMID:25741868
- BCKDK (branched chain keto acid dehydrogenase kinase): IAGP from ClinVar PMID:25741868
- BRAT1 (BRCA1 associated ATM activator 1): IAGP from ClinVar PMID:22279524
- CAPN1 (calpain 1): IAGP from ClinVar PMID:17576681; IAGP from ClinVar PMID:25741868
- CAT (catalase): susceptibility, IAGP PMID:22574884
- CC2D1A (coiled-coil and C2 domain containing 1A): IAGP from ClinVar PMID:25741868
- CCDC39 (coiled-coil domain 39 molecular ruler complex subunit): IAGP from ClinVar PMID:16199547; IAGP from ClinVar PMID:25741868
- CDK13 (cyclin dependent kinase 13): IAGP from ClinVar PMID:25741868
- CHAMP1 (chromosome alignment maintaining phosphoprotein 1): IAGP from ClinVar; IAGP from ClinVar PMID:25741868
- CLCN5 (Cl-/H+ antiporter 5): IAGP from ClinVar PMID:15895257
- CNTNAP1 (contactin associated protein 1): IAGP from ClinVar PMID:25741868
- COL2A1 (collagen type II alpha 1 chain): IAGP from ClinVar PMID:25741868
- COL4A5 (collagen type IV alpha 5 chain): IAGP from ClinVar PMID:10094548
- CTNNA1 (catenin alpha 1): IAGP from ClinVar PMID:25741868
- DOK7 (docking protein 7): IAGP from ClinVar PMID:16917026
- DPAGT1 (dolichyl-phosphate N-acetylglucosaminephosphotransferase 1): IAGP from ClinVar PMID:22742743; IAGP from ClinVar PMID:25741868
- DYNC2H1 (dynein cytoplasmic 2 heavy chain 1): IAGP from ClinVar PMID:25741868
- DYRK1A (dual specificity tyrosine phosphorylation regulated kinase 1A): IAGP from ClinVar; IAGP from ClinVar PMID:25741868
- EFL1 (elongation factor like GTPase 1): IAGP from ClinVar PMID:25741868
- EHMT1 (euchromatic histone lysine methyltransferase 1): IAGP from ClinVar PMID:25741868
- EPAS1 (endothelial PAS domain protein 1): ISS from MouseDO
- EPG5 (ectopic P-granules 5 autophagy tethering factor): IAGP from ClinVar PMID:25741868
- FBN1 (fibrillin 1): IAGP from ClinVar PMID:25741868
- FGFR2 (fibroblast growth factor receptor 2): IAGP from ClinVar PMID:10067911
- FLNA (filamin A): IAGP from ClinVar PMID:25741868
- FXR1 (FMR1 autosomal homolog 1): IAGP from ClinVar PMID:25741868
- GAMT (guanidinoacetate N-methyltransferase): IAGP from ClinVar PMID:15108290
- GNAS (GNAS complex locus): IAGP from ClinVar PMID:11600516; IAGP from ClinVar PMID:21525160
- H1-4 (H1.4 linker histone, cluster member): IAGP from ClinVar PMID:25741868
- HESX1 (HESX homeobox 1): IAGP from ClinVar PMID:19093031
- HMBS (hydroxymethylbilane synthase): IAGP from ClinVar PMID:11013452
- HMOX1 (heme oxygenase 1): IEP PMID:18301921
- HSD17B10 (hydroxysteroid 17-beta dehydrogenase 10): IAGP from ClinVar PMID:25741868
- ICAM1 (intercellular adhesion molecule 1): ISO PMID:19837405; ISO PMID:20888423
- KMT2A (lysine methyltransferase 2A): IAGP from ClinVar PMID:25741868
- LAMA2 (laminin subunit alpha 2): IAGP from ClinVar PMID:18700894
- LZTR1 (leucine zipper like post translational regulator 1): IAGP from ClinVar PMID:24362817
- MAGEL2 (MAGE family member L2): IAGP from ClinVar PMID:25473036
- MBL2 (mannose binding lectin 2): disease progression, IEP PMID:25879044
- MEGF10 (multiple EGF like domains 10): EXP from CTD PMID:22101682
- MIF (macrophage migration inhibitory factor): ISO PMID:18097062
- MYBPC1 (myosin binding protein C1): IAGP from ClinVar PMID:25741868
- NALCN (sodium leak channel, non-selective): IAGP from ClinVar PMID:25683120; IAGP from ClinVar PMID:25741868
- NDST1 (N-deacetylase and N-sulfotransferase 1): ISS from MouseDO
- NF1 (neurofibromin 1): IAGP from ClinVar PMID:17576681
- NFIX (nuclear factor I X): IAGP from ClinVar PMID:25741868
- NIPBL (NIPBL cohesin loading factor): IAGP from ClinVar PMID:25741868
- NPRL2 (NPR2 like, GATOR1 complex subunit): IAGP from ClinVar PMID:25741868
- NPSR1 (neuropeptide S receptor 1): IAGP PMID:16938805
- NSD1 (nuclear receptor binding SET domain protein 1): IAGP from ClinVar; IAGP from ClinVar PMID:25741868
- NSD2 (nuclear receptor binding SET domain protein 2): IAGP from ClinVar PMID:25741868
- PDCD10 (programmed cell death 10): IAGP from ClinVar PMID:15543491
- PEX1 (peroxisomal biogenesis factor 1): IAGP from ClinVar PMID:10447258
- PIEZO2 (piezo type mechanosensitive ion channel component 2): IAGP from ClinVar PMID:25741868
- PIGQ (phosphatidylinositol glycan anchor biosynthesis class Q): IAGP from ClinVar PMID:16199547
- POR (cytochrome p450 oxidoreductase): IAGP from ClinVar PMID:14758361
- PPFIA3 (PPFI scaffold protein A3): IAGP from ClinVar PMID:25741868
- PTPN11 (protein tyrosine phosphatase non-receptor type 11): IAGP from ClinVar PMID:11704759
- PURA (purine rich element binding protein A): IAGP from ClinVar PMID:25741868; IAGP from ClinVar PMID:28492532
- RAF1 (Raf-1 proto-oncogene, serine/threonine kinase): IAGP from ClinVar PMID:24033266
- RPS6KA3 (ribosomal protein S6 kinase A3): IAGP from ClinVar PMID:25741868
- SCN2A (sodium voltage-gated channel alpha subunit 2): IAGP from ClinVar; IAGP from ClinVar PMID:23935176; IAGP from ClinVar PMID:25741868
- SCNN1A (sodium channel epithelial 1 subunit alpha): susceptibility, IAGP PMID:26611714
- SCNN1B (sodium channel epithelial 1 subunit beta): IEP PMID:19719801
- SFTPA1 (surfactant protein A1): ISO PMID:11504697 | susceptibility, IAGP PMID:11063734
- SFTPA2 (surfactant protein A2): IAGP PMID:9475280
- SFTPB (surfactant protein B): IAGP PMID:7832777; IDA PMID:12490037; IEP PMID:18353230; 1 more | susceptibility, IAGP PMID:11063734; IAGP PMID:12424586
- SFTPC (surfactant protein C): IAGP from ClinVar PMID:25741868; IEP PMID:7537464; ISO PMID:11504697
- SFTPD (surfactant protein D): ISO PMID:11504697 | susceptibility, IAGP PMID:17524024
- SLC12A2 (solute carrier family 12 member 2): IAGP from ClinVar PMID:25741868
- SOD1 (superoxide dismutase 1): susceptibility, IAGP PMID:22574884
- STXBP1 (syntaxin binding protein 1): IAGP from ClinVar PMID:18414213; IAGP from ClinVar PMID:23708187
- SURF1 (SURF1 cytochrome c oxidase assembly factor): IAGP from ClinVar PMID:28492532
- TBCK (TBC1 domain containing kinase): IAGP from ClinVar PMID:16199547; IAGP from ClinVar PMID:25741868
- TMEM67 (transmembrane protein 67): IAGP from ClinVar PMID:19574260
- TNNT2 (troponin T2, cardiac type): EXP from CTD PMID:10789933
- TRIP11 (thyroid hormone receptor interactor 11): IAGP from ClinVar PMID:25741868
- TSC2 (TSC complex subunit 2): IAGP from ClinVar PMID:18792920
- UBE3B (ubiquitin protein ligase E3B): IAGP from ClinVar PMID:23687348
- UGP2 (UDP-glucose pyrophosphorylase 2): IAGP from ClinVar PMID:25741868
- VARS2 (valyl-tRNA synthetase 2, mitochondrial): IAGP from ClinVar PMID:25741868
- VEGFA (vascular endothelial growth factor A): ISS from MouseDO

Genes annotated directly: IAGP from ClinVar (8):
AFF2 ASXL3 CAMK2B PRPS1 SNRNP200 STAT1 SUPT5H ZNF865

Further genes annotated to more specific terms (5):
HSPG2, ERF, NKX2-1, IGHMBP2, SERPINE1

Identifier: DOID:12716
Synonyms: NEONATAL RESPIRATORY DISTRESS; Neonatal Respiratory Distress Syndrome; pulmonary hypoperfusion syndrome of newborn; respiratory distress syndrome of newborn
Parent terms: is a respiratory failure; is a lung disease; is a Premature Infant Diseases
Child terms with annotated genes: autosomal recessive distal hereditary motor neuronopathy 1 (1); Hyaline Membrane Disease (5); CHITAYAT SYNDROME (1); Brain-Lung-Thyroid Syndrome (1)
